Organism: Rattus norvegicus
Source: Gene Ontology annotations
Aspect: biological process
Evidence codes: ISO sequence orthology; ISS sequence or structural similarity

Genes annotated directly (1):
- Zfp36 (zinc finger protein 36): involved in, ISS; ISO

Genes annotated directly: involved in, ISO (5):
Hexim1, Ifitm3, Larp7, Sp100, Ubp1

GO term: negative regulation of viral transcription
Any process that stops, prevents, or reduces the frequency, rate or extent of viral transcription.
Identifier: GO:0032897
Synonyms: down regulation of viral transcription; down-regulation of viral transcription; downregulation of viral transcription
Parent terms: is a regulation of viral transcription; is a negative regulation of viral process
Regulates: negatively regulates viral transcription
